Organism: Homo sapiens
Source: Orphanet rare diseases and associated genes

Associated genes (2):
- SKI (SKI proto-oncogene): disease-causing germline mutation(s), PMID:23023332
- FBN1 (fibrillin 1): candidate gene tested, (not yet assessed) PMID:20301454 PMID:8563763 PMID:9338588

Disease: Shprintzen-Goldberg syndrome
A rare genetic disorder characterized by craniosynostosis, craniofacial and skeletal abnormalities, marfanoid habitus, cardiac anomalies, neurological abnormalities, and intellectual disability.
Identifier: ORPHA:2462
Parent terms: is a Syndromic craniosynostosis; is a Multiple congenital anomalies/dysmorphic syndrome-intellectual disability; is a Genetic multiple congenital anomalies/dysmorphic syndrome-intellectual disability; is a Marfan syndrome and Marfan-related disorders
